Organism: Rattus norvegicus
Source: miEAA, GO Annotations indirect mature

microRNAs (2):
rno-miR-221-3p rno-miR-222-3p

microRNA set: negative regulation of cardiac muscle tissue regeneration (GO:1905179)
